Gene set: radix
Species: Homo sapiens
Database: Harmonizome dataset GeneRIF Biological Term Annotations
Set type: biological term
Association: gene-biological term associations from literature-supported statements describing functions of genes
Measurement: association by literature curation

Genes (11):
- ADRA1A (adrenoceptor alpha 1A)
- BAX (BCL2 associated X, apoptosis regulator)
- BCL2 (BCL2 apoptosis regulator)
- BNIP3 (BCL2 interacting protein 3)
- CDKN1A (cyclin dependent kinase inhibitor 1A)
- HSPD1 (heat shock protein family D (Hsp60) member 1)
- KDR (kinase insert domain receptor)
- MET (MET proto-oncogene, receptor tyrosine kinase)
- RAD23B (RAD23 nucleotide excision repair protein B)
- VEGFA (vascular endothelial growth factor A)
- ZNF443 (zinc finger protein 443)
